GO term: spectrin-associated cytoskeleton
Species: Sus scrofa
Database: Gene Ontology annotations
Description: The part of the cytoskeleton composed of spectrin, protein 4.1 and ankyrin. Spectrin-associated cytoskeleton is associated with the plasma membrane.
Identifier: GO:0014731
Parent terms: is a cytoskeleton
Child terms with annotated genes: postsynaptic spectrin-associated cytoskeleton (1)
Aspect: cellular component
Evidence codes: IEA electronic annotation; ISS sequence or structural similarity

Genes annotated directly (1):
- RHBG (Rh family B glycoprotein): located in, ISS; IEA

Genes annotated directly: located in, IEA (4):
- DMTN (dematin actin binding protein)
- SPTA1 (spectrin alpha, erythrocytic 1)
- SPTB (spectrin beta, erythrocytic)
- ANK1 (ankyrin 1)

Further genes annotated to more specific terms (1):
- SPTBN2 (spectrin beta, non-erythrocytic 2)
